Gene set: Human adenovirus 16 fiber protein (gene: L5)
Species: Homo sapiens
Database: Enrichr library Virus-Host PPI P-HIPSTer 2020
Set type: human proteins that interact, or are predicted to interact, with a virus or viral protein
Resource: http://phipster.org/

Genes (33):
- CXADR (CXADR cell adhesion molecule)
- BTNL2 (butyrophilin like 2)
- GRB2 (growth factor receptor bound protein 2)
- CFH (complement factor H)
- ILK (integrin linked kinase)
- SMAD3 (SMAD family member 3)
- YWHAB (tyrosine 3-monooxygenase/tryptophan 5-monooxygenase activation protein beta)
- TRIM28 (tripartite motif containing 28)
- FN1 (fibronectin 1)
- STAT3 (signal transducer and activator of transcription 3)
- EGFR (epidermal growth factor receptor)
- ITGA4 (integrin subunit alpha 4)
- VSIG8 (V-set and immunoglobulin domain containing 8)
- YWHAE (tyrosine 3-monooxygenase/tryptophan 5-monooxygenase activation protein epsilon)
- ATM (ATM serine/threonine kinase)
- SVEP1 (sushi, von Willebrand factor type A, EGF and pentraxin domain containing 1)
- CD55 (CD55 molecule (Cromer blood group))
- CSMD3 (CUB and Sushi multiple domains 3)
- YWHAH (tyrosine 3-monooxygenase/tryptophan 5-monooxygenase activation protein eta)
- BRCA1 (BRCA1 DNA repair associated)
- STAT1 (signal transducer and activator of transcription 1)
- VCAM1 (vascular cell adhesion molecule 1)
- YWHAZ (tyrosine 3-monooxygenase/tryptophan 5-monooxygenase activation protein zeta)
- CSNK2A1 (casein kinase 2 alpha 1)
- C2 (complement C2)
- BAG3 (BAG cochaperone 3)
- CSMD1 (CUB and Sushi multiple domains 1)
- SRC (SRC proto-oncogene, non-receptor tyrosine kinase)
- YWHAQ (tyrosine 3-monooxygenase/tryptophan 5-monooxygenase activation protein theta)
- YWHAG (tyrosine 3-monooxygenase/tryptophan 5-monooxygenase activation protein gamma)
- CD46 (CD46 molecule)
- SELP (selectin P)
- SFN (stratifin)
